# ZNF750

Organism: Homo sapiens
Source: Enrichr library Enrichr Submissions TF-Gene Coocurrence
Set type: genes that most often occur with a transcription factor in gene lists submitted by users
Resource: http://amp.pharm.mssm.edu/Enrichr

Genes (299):
ABCA1, ABCA12, ABCC3, ABLIM1, ABTB3, ACP3, ADAMTSL4, ADH7, ADM, ADRB2, AHNAK, AHNAK2, AKR1B10, ALDH1A3, ALDH3A1, ALDH3B2, ANGPTL4, ANO1, ANXA1, AQP3, ASS1, ATF3, ATP1B1, AURKB, BBOX1,
BCL11A, BHLHE40, BIRC5, BLNK, BMP7, BNIPL, BTG2, C3, CA12, CA2, CALML3, CASZ1, CCN1, CCN2, CCND1, CD44, CD55, CDC20, CDH1, CDH3, CDKN1A, CDKN2B, CEBPA, CEBPD, CELSR1,
CENPF, CGN, CHEK2, CLCA2, CLDN1, CLDN4, CLIC3, COBL, COL17A1, COL1A1, COL4A1, CP, CPA4, CPM, CRABP2, CRYAB, CSTA, CSTB, CXCL10, CXCL14, CYP1B1, DDIT4, DDIT4L, DDR2, DHRS3,
DLC1, DMKN, DSC2, DSC3, DSG3, DSP, DUSP1, DUSP5, DUSP6, EDN1, EFNA1, EGFR, EGLN3, EGR1, EGR3, EHF, ELF3, EMP1, ENC1, EPAS1, EPCAM, EPHA2, EPHX1, EPN3, ERBB3,
ESRP1, EVPL, FABP5, FADS1, FANCA, FAT2, FBXO32, FGFBP1, FGFR1, FGFR2, FGFR3, FLNB, FMO4, FN1, FOS, FOSL2, FOXC1, FOXQ1, FST, FXYD3, GADD45B, GADD45G, GATA3, GDF15, GGT6,
GJA1, GJB2, GJB6, GPNMB, GPRC5A, GPX2, GPX3, GRB7, GRHL1, GRHL2, GRHL3, H19, HECA, HES1, HHAT, HOOK1, HOOK2, HOPX, HSPB1, HSPB8, HYAL1, ID1, ID2, ID3, IER3,
IGFBP3, IGFBP5, IL1RN, IL20RB, IRF6, ITGB4, IVL, JAG1, JUN, JUNB, JUP, KIT, KLF4, KLF5, KLF6, KLK10, KRT14, KRT15, KRT16, KRT17, KRT19, KRT23, KRT5, KRT7, KRT8,
KRT80, LAD1, LAMB3, LAMC2, LCN2, LGALS12, LGALS3, LGALSL, LOXL2, LRATD1, LRIG1, LY6D, LYPD3, MAFB, MAL2, MKI67, MLF2, MPZL2, MRTFA, MYB, MYC, NAV2, NCOA3, NDRG1, NECTIN4,
NIPAL4, NOTCH1, NOTCH3, NPNT, NPR3, NUPR1, OVOL1, PBK, PCDHB16, PDK4, PDZK1IP1, PERP, PGF, PKP1, PKP3, PLEK2, PLK2, PMAIP1, POF1B, PPL, PPP1R3C, PRDM1, PRG2, PRKCSH, PRNP,
PROM2, PRR15L, PRSS8, PTGES, PTGS2, PTP4A3, PTPRF, PXDN, RAB25, RGS16, RHOV, RIPK4, RRM2, S100A14, S100A8, S100A9, SBSN, SCEL, SCNN1A, SDC1, SDC4, SERPINB2, SERPINB5, SERPINB8, SERPINE2,
SFN, SGK1, SLC2A1, SLC7A5, SLPI, SLURP1, SOAT2, SOCS3, SOX2, SOX9, SPINK5, SPINT1, SPP1, SPRR1A, SPRR1B, ST14, ST6GALNAC2, SULF2, SULT2B1, TACSTD2, TFAP2A, TFAP2C, TGFBI, TGM1, THBD,
THBS1, TIMP3, TINAGL1, TK1, TMEM154, TMEM40, TMEM45B, TMEM79, TMPRSS4, TNC, TNFAIP3, TNFSF10, TNS4, TOP2A, TPD52L1, TRIM29, TUFT1, TXNIP, VSIG2, VSNL1, WNT4, ZBTB16, ZFP36, ZFP36L1
